Organism: Homo sapiens
Source: miEAA, GO Annotations indirect mature

microRNAs (1):
hsa-miR-375-3p

microRNA set: guanyl ribonucleotide binding (GO:0032561)
